Relations of Homo sapiens ARHGEF16 in curated interaction databases, through Pathway Commons

ARHGEF16 interacts with ABCD3 (BioGRID) [PMID 32203420]; ABCE1 (BioGRID) [PMID 35831314]; ACAT1 (BioGRID) [PMID 32203420]; ADAM10 (IntAct) [PMID 25036101]; AKT1 (BioGRID) [PMID 34941261]; ALDH9A1 (BioGRID) [PMID 35831314]; ANKFY1 (IntAct/BioGRID) [PMID 32203420]; ARHGAP17 (BioGRID) [PMID 35831314]; ATG16L1 (BioGRID) [PMID 37689310]; ATP1A2 (IntAct/BioGRID) [PMID 28514442, 33961781]; ATP5PO (IntAct/BioGRID) [PMID 32203420]; BOLL (IntAct) [PMID 32296183]; CDC42 (BioGRID) [PMID 31871319]; CDH1 (BioGRID) [PMID 25468996]; CEP55 (IntAct) [PMID 30886144]; CHCHD2 (BioGRID) [PMID 32203420]; CKAP5 (BioGRID) [PMID 30305138]; COQ8A (IntAct/BioGRID) [PMID 32203420]; DDX1 (BioGRID) [PMID 35831314]; DDX6 (BioGRID) [PMID 35831314]; DLAT (IntAct/BioGRID) [PMID 32203420]; DLG1 (IntAct/BioGRID) [PMID 29144123, 30126976, 32203420]; DPP8 (IntAct/BioGRID) [PMID 28514442, 33961781]; ELMO1 (BioGRID) [PMID 26882976]; EPB41L3 (IntAct/BioGRID) [PMID 32203420].
ARHGEF16 interacts with EPHA2 (BioGRID) [PMID 30668924]; EPS8L1 (BioGRID) [PMID 35831314]; FGD6 (IntAct/BioGRID) [PMID 32203420]; GAPDHS (BioGRID) [PMID 33961781]; GAR1 (BioGRID) [PMID 32203420]; GBF1 (BioGRID) [PMID 31519766]; HACD3 (BioGRID) [PMID 32203420]; HDAC2 (BioGRID) [PMID 32203420]; HMGN1 (BioGRID) [PMID 32203420]; HMGN3 (BioGRID) [PMID 32203420]; HNRNPH1 (IntAct/BioGRID) [PMID 32296183]; HNRNPL (BioGRID) [PMID 28611215]; HRAS (BioGRID) [PMID 30639242]; HSPA8 (IntAct/BioGRID) [PMID 28514442]; IARS2 (BioGRID) [PMID 35831314]; IFT122 (IntAct/BioGRID) [PMID 28514442, 33961781]; KPNA2 (BioGRID) [PMID 32203420]; LASP1 (IntAct/BioGRID) [PMID 32296183]; LBR (BioGRID) [PMID 32203420]; LIN7C (BioGRID) [PMID 32203420]; LMNA (BioGRID) [PMID 24623722]; LNX1 (BioGRID) [PMID 22889411]; LRIF1 (IntAct) [PMID 32203420]; LYPLA1 (BioGRID) [PMID 33961781]; MAGED1 (IntAct/BioGRID) [PMID 32296183].
ARHGEF16 interacts with MAPK1IP1L (IntAct/BioGRID) [PMID 25416956]; MAPRE1 (BioGRID) [PMID 34079125]; MECP2 (BioGRID) [PMID 32203420]; MGA (IntAct/BioGRID) [PMID 32203420]; MRPL53 (IntAct/BioGRID) [PMID 32203420]; NUDT21 (BioGRID) [PMID 32203420]; PDHA1 (BioGRID) [PMID 32203420]; PITRM1 (BioGRID) [PMID 35831314]; PLOD1 (BioGRID) [PMID 35831314]; PLS3 (BioGRID) [PMID 35831314]; PML (IntAct/BioGRID) [PMID 28514442, 33961781]; PPIB (BioGRID) [PMID 32203420]; PPIL4 (BioGRID) [PMID 32203420]; PRKCD (BioGRID) [PMID 35831314]; PRKCI (IntAct/BioGRID) [PMID 28514442]; PTPN23 (BioGRID) [PMID 35831314]; QPCTL (BioGRID) [PMID 32203420]; RABL3 (IntAct/BioGRID) [PMID 32203420]; RBFOX2 (BioGRID) [PMID 32203420]; RHOB (BioGRID) [PMID 34079125]; RIF1 (BioGRID) [PMID 32203420]; RPL22L1 (BioGRID) [PMID 32203420]; RPS27A (IntAct/BioGRID) [PMID 32203420]; RTCB (BioGRID) [PMID 35831314]; SCRIB (IntAct/BioGRID) [PMID 29144123, 30126976, 32203420].
ARHGEF16 interacts with SF3A1 (IntAct/BioGRID) [PMID 32203420]; SFN (IntAct/BioGRID) [PMID 15778465, 36931259]; SHMT2 (IntAct/BioGRID) [PMID 32203420]; SNRNP70 (BioGRID) [PMID 32203420]; SNTB2 (IntAct/BioGRID) [PMID 32203420]; STIP1 (BioGRID) [PMID 32203420]; TAB1 (IntAct/BioGRID) [PMID 32203420]; TFG (IntAct/BioGRID) [PMID 25416956]; TMEM160 (BioGRID) [PMID 33961781]; TOM1L1 (BioGRID) [PMID 35831314]; UBAC1 (IntAct/BioGRID) [PMID 28514442, 33961781]; UTRN (BioGRID) [PMID 32203420]; XPO1 (BioGRID) [PMID 32203420]; YWHAB (IntAct/BioGRID) [PMID 28514442, 33961781, 36931259]; YWHAE (IntAct/BioGRID) [PMID 36931259]; YWHAG (IntAct/BioGRID) [PMID 17353931, 28514442, 33961781, 36931259]; YWHAH (IntAct/BioGRID) [PMID 28514442, 33961781, 36931259]; YWHAQ (IntAct/BioGRID) [PMID 15161933, 28514442, 33961781, 36931259]; YWHAZ (IntAct/BioGRID) [PMID 15161933, 28514442, 33961781, 36931259]; ZRANB1 (BioGRID) [PMID 35944360].